Organism: Nakaseomyces glabratus CBS 138
Source: Gene Ontology annotations
Aspect: molecular function
Evidence codes: IEA electronic annotation

Genes annotated directly: enables, IEA (6):
CAGL0F03839g CAGL0H04807g CAGL0J10032g CAGL0L10846g CAGL0M06809g OPI3

Further genes annotated to more specific terms (15):
CAGL0B00220g, CAGL0B01881g, CAGL0C00517g, CAGL0E00363g, CAGL0F08525g, CAGL0H10252g, CAGL0I07667g, CAGL0K01991g, CAGL0K06457g, CAGL0K10010g, CAGL0L07678g, CAGL0M02145g, ERG6, HMT1, SET1

GO term: S-adenosylmethionine-dependent methyltransferase activity
Catalysis of the transfer of a methyl group from S-adenosyl-L-methionine to a substrate.
Identifier: GO:0008757
Synonyms: S-adenosyl methionine-dependent methyltransferase activity; SAM-dependent methyltransferase activity
Parent terms: is a methyltransferase activity
Child terms with annotated genes: sterol 24-C-methyltransferase activity (1); rRNA methyltransferase activity (4); arginine N-methyltransferase activity (3); lysine N-methyltransferase activity (2); tRNA (guanine) methyltransferase activity (3); tRNA (cytidine) methyltransferase activity (2); RNA cap trimethylguanosine synthase activity (1)
